Organism: Homo sapiens
Source: DGIdb

Targets (5):
- CHRM1 (cholinergic receptor muscarinic 1): agonist; GuideToPharmacology, TEND, TdgClinicalTrial
- CHRM2 (cholinergic receptor muscarinic 2): agonist; GuideToPharmacology
- CHRM3 (cholinergic receptor muscarinic 3): agonist; GuideToPharmacology, TEND, TTD, TdgClinicalTrial
- CHRM4 (cholinergic receptor muscarinic 4): agonist; GuideToPharmacology
- CYP2D6 (cytochrome P450 family 2 subfamily D member 6 (gene/pseudogene)): FDA, PharmGKB

Compound: CEVIMELINE
